Organism: Homo sapiens
Source: Harmonizome dataset PFOCR Pathway Figure Associations 2024
Set type: pathway
Association: protein-pathway associations extracted from figures in published literature
Measurement: association by literature curation

Genes (7):
- MYD88 (MYD88 innate immune signal transduction adaptor)
- CD36 (CD36 molecule (CD36 blood group))
- TLR4 (toll like receptor 4)
- ABCA1 (ATP binding cassette subfamily A member 1)
- IRF3 (interferon regulatory factor 3)
- CD14 (CD14 molecule)
- TLR2 (toll like receptor 2)

Set: PMC2662697__F6
Chlamydia pneumoniae-Induced Foam Cell Formation Requires MyD88 Dependent and Independent Signaling and is Reciprocally Modulated by LXR Activation (Pathway Figure Optical Character Recognition, )
Study: PMC2662697
Link: https://pfocr.wikipathways.org/figures/PMC2662697__F6.html
